Compound: HLM-008182
Species: Homo sapiens
Database: Probes & Drugs

Targets (8):
- BCL2 (BCL2 apoptosis regulator): biochemical pActivity 4.26
- BCL2A1 (BCL2 related protein A1): biochemical pActivity 5.28
- BCL2L1 (BCL2 like 1): biochemical pActivity 4.0
- BCL2L2 (BCL2 like 2): biochemical pActivity 4.43
- BID (BH3 interacting domain death agonist): biochemical pActivity 4.26
- KEAP1 (kelch like ECH associated protein 1): biochemical pActivity 4.44
- MCL1 (MCL1 apoptosis regulator, BCL2 family member): biochemical pActivity 5.81
- NFE2L2 (NFE2 like bZIP transcription factor 2): biochemical pActivity 4.44
